TAB2 (Homo sapiens): relations recorded in curated interaction databases

TAB2 interacts with ACTG1 (IntAct) [PMID 14743216]; AGO2 (BioGRID) [PMID 33174006]; AKAP1 (BioGRID) [PMID 33961781, 34079125]; ANKRD10 (BioGRID) [PMID 35271311]; APOA1 (BIND) [PMID 15829968]; APP (BioGRID) [PMID 21244100, 21832049]; AR (BioGRID) [PMID 16469706, 27992601]; ARRB2 (BioGRID) [PMID 25241761]; ATG13 (BioGRID) [PMID 21976705]; ATG16L1 (BioGRID) [PMID 30196744, 37689310]; ATG5 (BioGRID) [PMID 21976705]; ATM (BIND) [PMID 15829968]; BAG2 (IntAct/BioGRID) [PMID 14743216, 33961781]; BAP1 (BioGRID) [PMID 35446349]; BECN1 (IntAct/BioGRID) [PMID 21976705, 22081109]; BICD1 (BioGRID) [PMID 28718761]; BICD2 (BioGRID) [PMID 28718761]; BIRC2 (BIND) [PMID 15829968]; BIRC3 (BIND) [PMID 15829968]; BNIP3P6 (BioGRID) [PMID 16311020]; BST2 (BioGRID) [PMID 23221546]; C1QBP (IntAct) [PMID 14743216]; CAD (IntAct) [PMID 14743216]; CALM2 (IntAct) [PMID 14743216]; CAMK2A (IntAct/BioGRID) [PMID 32296183, 33961781].
TAB2 interacts with CARD8 (IntAct/BioGRID) [PMID 26186194, 28514442, 33961781]; CARNMT1 (IntAct/BioGRID) [PMID 26186194, 28514442, 33961781]; CCAR2 (IntAct) [PMID 14743216]; CCDC102B (IntAct/BioGRID) [PMID 28514442]; CCND1 (BIND) [PMID 15829968]; CD82 (BIND) [PMID 15829968]; CDC37 (HPRD) [PMID 14743216]; CFTR (IntAct) [PMID 36012204]; CHUK (BioGRID) [PMID 15836773]; CLTA (BioGRID) [PMID 34079125]; CLTC (IntAct) [PMID 14743216]; CNTROB (IntAct/BioGRID) [PMID 26638075]; CS (IntAct/BioGRID/HPRD) [PMID 14743216]; CST9L (IntAct/BioGRID) [PMID 21988832]; CSTF3 (BIND) [PMID 15829968]; CTBP1 (IntAct) [PMID 31041561]; CTDSP1 (IntAct/BioGRID) [PMID 27880917]; CTSD (BIND) [PMID 15829968]; CYLD (BioGRID) [PMID 27591049, 31762063]; DBN1 (IntAct/BioGRID) [PMID 26496610]; DDB2 (BIND) [PMID 15829968]; DLG2 (BIND) [PMID 15829968]; DNAJA1 (IntAct) [PMID 14743216]; DYNC2I2 (BioGRID) [PMID 19521662]; EDARADD (BioGRID) [PMID 16251197].
TAB2 interacts with EDEM1 (BioGRID) [PMID 32423001]; EEF1A2 (IntAct) [PMID 14743216]; EGLN3 (BioGRID) [PMID 26972000]; EHD1 (BIND) [PMID 15829968]; EIF2AK2 (HPRD) [PMID 12609980]; EMILIN1 (IntAct/BioGRID) [PMID 28514442, 32296183, 33961781]; ENTR1 (BioGRID) [PMID 29395067]; EPHB2 (BioGRID) [PMID 36130827]; ERBB4 (BioGRID) [PMID 17018285]; ESR1 (BioGRID) [PMID 16469706, 22249258, 27992601]; ESR2 (BioGRID) [PMID 29509190]; EXOC1 (IntAct) [PMID 31413325]; F2R (BioGRID) [PMID 26391660]; FBXO42 (BioGRID) [PMID 31549767]; FGF4 (BIND) [PMID 15829968]; FKBP5 (HPRD) [PMID 14743216]; FLI1 (BIND) [PMID 15829968]; FLNA (IntAct) [PMID 14743216]; FLRT1 (BIND) [PMID 15829968]; FN1 (BioGRID) [PMID 21988832]; FOSL1 (BIND/IntAct/BioGRID) [PMID 15829968, 21988832, 32296183]; GAL (BIND) [PMID 15829968]; GOLGA2 (IntAct) [PMID 32296183]; GSTP1 (BIND) [PMID 15829968]; GTF2H1 (BIND) [PMID 15829968].
TAB2 interacts with GTF2I (IntAct/BioGRID) [PMID 21988832]; HBB (BIND) [PMID 15829968]; HBE1 (BIND) [PMID 15829968]; HDAC1 (BioGRID) [PMID 12150997]; HDAC3 (BioGRID/HPRD) [PMID 12150997]; HDAC5 (BioGRID) [PMID 12150997]; HNRNPH1 (IntAct/BioGRID) [PMID 14743216, 26760575]; HSF2BP (IntAct/BioGRID) [PMID 32296183]; HSP90AA1 (IntAct/BioGRID/HPRD) [PMID 14743216, 19875381]; HSP90AB1 (HPRD) [PMID 14743216]; HSPA14 (BioGRID) [PMID 33961781]; HSPA1A (BioGRID) [PMID 33961781]; HSPA1B (BioGRID) [PMID 33961781]; HSPA2 (IntAct) [PMID 14743216]; HSPA5 (IntAct) [PMID 14743216]; HSPA7 (BioGRID) [PMID 33961781]; HSPA8 (IntAct) [PMID 14743216]; HSPA9 (IntAct) [PMID 14743216]; IGF2 (BIND) [PMID 15829968]; IGF2-AS (BIND) [PMID 15829968]; IKBKB (DIP/BioGRID) [PMID 21811235, 22904686]; IKBKG (IntAct/BioGRID) [PMID 17626013, 21988832, 23986494]; IL17RC (IntAct/BioGRID) [PMID 28514442, 33961781]; IRAK1 (IntAct/DIP/BioGRID/HPRD) [PMID 11518704, 12242293, 18180283, 19675569, 23986494, 24735611 and 2 more]; ISG15 (BioGRID) [PMID 34599178].
TAB2 interacts with KCNE3 (BioGRID) [PMID 33961781]; KRT85 (IntAct/BioGRID) [PMID 32296183]; LGALS3BP (IntAct) [PMID 14743216]; LITAF (BioGRID) [PMID 25963657]; LMO1 (BIND) [PMID 15829968]; MALT1 (IntAct/BioGRID) [PMID 17948050, 25748427]; MANSC1 (IntAct/BioGRID) [PMID 28514442, 33961781]; MAP2K6 (HPRD) [PMID 16845370]; MAP3K7 (IntAct/DIP/BioGRID/HPRD) [PMID 8638164, 10882101, 11259596, 12242293, 12609980, 14633987 and 39 more]; MAP3K8 (BioGRID) [PMID 15670770]; MAPK14 (BioGRID) [PMID 26391660]; MAPT (IntAct) [PMID 35063084]; MBD3 (BioGRID) [PMID 16469706]; MCM2 (BioGRID) [PMID 25963833]; MEN1 (BIND) [PMID 15829968]; MIB1 (BioGRID) [PMID 31462741]; MMP1 (BIND) [PMID 15829968]; MRPL23 (BIND) [PMID 15829968]; NCAM1 (BIND) [PMID 15829968]; NCOR1 (BioGRID) [PMID 12150997, 16469706]; NFKB1 (BioGRID) [PMID 12150997]; NLK (BioGRID) [PMID 20194509]; NLRP6 (BioGRID) [PMID 28295271]; NOMO3 (BioGRID) [PMID 33961781]; NPM1 (BioGRID) [PMID 23402259].
TAB2 interacts with NR2C2 (BioGRID/HPRD) [PMID 14633987, 17626013, 20064081]; NR3C1 (BioGRID) [PMID 31182584]; NUDCD1 (IntAct) [PMID 29021621]; NUMBL (BioGRID/HPRD) [PMID 18299187, 21988832]; NUP98 (BIND) [PMID 15829968]; PC (BIND) [PMID 15829968]; PCDHGB2 (BioGRID) [PMID 33961781]; PCNA (IntAct) [PMID 26030842]; PDLIM7 (BioGRID) [PMID 16446357]; PFKL (IntAct) [PMID 14743216]; PIAS3 (BioGRID) [PMID 24096733]; PKD1L2 (BioGRID) [PMID 33961781]; PLEKHB1 (BIND) [PMID 15829968]; POLR2C (BioGRID) [PMID 34079125]; PPIL3 (BioGRID) [PMID 30348973]; PPP2CB (IntAct/BioGRID) [PMID 21988832]; PPP6C (BioGRID) [PMID 19955178]; PRCP (BIND) [PMID 15829968]; PRMT1 (BioGRID) [PMID 34728620]; PRNP (BioGRID) [PMID 36543142]; PRPH (BioGRID) [PMID 34079125]; PRPS2 (BioGRID) [PMID 33961781]; PYGM (BIND) [PMID 15829968]; RARA (BioGRID) [PMID 23402259]; RASGRP2 (BIND) [PMID 15829968].
TAB2 interacts with RBCK1 (BioGRID) [PMID 17449468]; RBL1 (BIND) [PMID 15829968]; RELA (BIND) [PMID 15829968]; RFPL4B (IntAct/BioGRID) [PMID 26186194, 28514442, 33961781]; RIPK1 (BioGRID) [PMID 15327770, 16603398, 18299187, 29955050]; RIPK2 (BioGRID) [PMID 18079694]; RNF31 (BioGRID) [PMID 27545878]; RNF4 (BioGRID) [PMID 26299341, 29180619]; RNF43 (BioGRID) [PMID 34702444]; ROR2 (IntAct/BioGRID) [PMID 35384245]; RPL23 (IntAct) [PMID 14743216]; RPS27 (IntAct) [PMID 14743216]; RPS27A (DIP) [PMID 22158122]; RRM1 (BIND) [PMID 15829968]; RUVBL1 (IntAct) [PMID 14743216]; RUVBL2 (IntAct) [PMID 14743216]; SCRN1 (IntAct/BioGRID) [PMID 28514442, 33961781]; SEC13 (IntAct) [PMID 14743216]; SF1 (BIND) [PMID 15829968]; SFN (IntAct/BioGRID) [PMID 36931259]; SHARPIN (IntAct/BioGRID) [PMID 30561431]; SIK1 (BioGRID) [PMID 24061540]; SIK3 (BioGRID) [PMID 24061540]; SIN3A (BioGRID) [PMID 16469706]; SLC19A3 (IntAct/BioGRID) [PMID 21988832].
TAB2 interacts with SLC1A2 (BIND) [PMID 15829968]; SLC3A2 (BIND) [PMID 15829968]; SLC44A5 (BioGRID) [PMID 10882101, 17158449, 19675569]; SLC6A5 (BIND) [PMID 15829968]; SMAD7 (BioGRID) [PMID 17384642]; SNAI1 (BioGRID) [PMID 29331416]; SNX27 (BioGRID) [PMID 34315543]; SPI1 (BIND) [PMID 15829968]; SPTAN1 (IntAct) [PMID 14743216]; SQSTM1 (BioGRID) [PMID 34079125]; SYNE3 (BioGRID) [PMID 34079125]; SYT8 (BIND) [PMID 15829968]; TAB1 (IntAct/DIP/BioGRID/HPRD) [PMID 10882101, 12242293, 14670075, 14743216, 16845370, 17626013 and 11 more]; TAB3 (IntAct/BioGRID/HPRD) [PMID 14633987, 14743216, 15327770, 21903422, 34012913]; TANK (BioGRID) [PMID 15327770]; TBL1X (BioGRID) [PMID 12150997]; TBL1XR1 (BioGRID) [PMID 16469706]; TBX5 (BioGRID) [PMID 35182466]; TCN1 (BIND) [PMID 15829968]; TGFBR1 (BioGRID) [PMID 19556242]; TGM2 (IntAct/BioGRID) [PMID 21988832]; TIMM50 (IntAct) [PMID 14743216]; TIRAP (IntAct/BioGRID) [PMID 21903422]; TLR3 (BioGRID/HPRD) [PMID 12609980]; TMEM192 (BioGRID) [PMID 31995728].
TAB2 interacts with TMEM41B (BIND) [PMID 15829968]; TMEM74 (BioGRID) [PMID 33961781]; TNF (BioGRID) [PMID 16603398, 20005846, 27307491, 27545878, 32968279]; TNFRSF11A (BioGRID/HPRD) [PMID 11809792]; TNFRSF1A (BioGRID) [PMID 30420664]; TNIK (IntAct/DIP/BioGRID) [PMID 22904686]; TPM3 (IntAct/BioGRID) [PMID 32296183]; TRAF2 (IntAct/BioGRID/HPRD) [PMID 10882101, 14633987, 17384642, 19150425, 22904686]; TRAF3IP1 (IntAct/BioGRID) [PMID 17043677, 31413325]; TRAF6 (IntAct/DIP/BioGRID/HPRD) [PMID 10882101, 11259596, 11518704, 12242293, 12496252, 12609980 and 14 more]; TRIM22 (BioGRID) [PMID 23818111]; TRIM25 (BioGRID) [PMID 32024699]; TRIM27 (BioGRID) [PMID 32343849]; TRIM29 (BioGRID) [PMID 31270148]; TRIM38 (BioGRID) [PMID 24434549, 35982795]; TRIM45 (BioGRID) [PMID 35217833, 36681779]; TRIM5 (BIND/BioGRID) [PMID 15829968, 21512573]; TRIM6 (BIND) [PMID 15829968]; TSPAN32 (BIND) [PMID 15829968]; TTN (IntAct/BioGRID) [PMID 23414517]; TUBA3C (IntAct) [PMID 14743216]; TUBA3D (IntAct) [PMID 14743216]; TUBB (IntAct) [PMID 14743216]; TUBB4A (IntAct) [PMID 14743216]; UBA52 (DIP) [PMID 22158122].
TAB2 interacts with UBB (IntAct/DIP) [PMID 14743216, 22158122]; UBC (IntAct/DIP/BioGRID) [PMID 15327770, 19373254, 19927120, 19935683, 21811235, 22158122 and 10 more]; UBE2I (BioGRID) [PMID 24096733]; UBE2M (BioGRID) [PMID 28581483]; USP14 (BioGRID) [PMID 29326710]; USP15 (BioGRID) [PMID 31903660]; USP18 (BioGRID) [PMID 23825189]; UVRAG (BIND) [PMID 15829968]; VIM (IntAct/BioGRID) [PMID 21988832, 34079125]; VPS33A (BioGRID) [PMID 29778605]; VPS52 (IntAct/BioGRID) [PMID 32296183]; WEE1 (BIND) [PMID 15829968]; XIAP (BioGRID/HPRD) [PMID 12048196]; XPO1 (BioGRID) [PMID 26673895]; YWHAE (IntAct/BioGRID) [PMID 14743216, 36931259]; YWHAG (IntAct/BioGRID) [PMID 28514442, 33961781, 36931259]; YWHAH (IntAct/BioGRID) [PMID 28514442, 33961781, 36931259]; YWHAQ (IntAct/BioGRID) [PMID 36931259]; YWHAZ (IntAct/BioGRID) [PMID 21988832, 36931259]; ZBTB16 (IntAct/BioGRID) [PMID 21988832]; ZFP64 (IntAct/BioGRID) [PMID 32296183]; ZNF143 (IntAct/BioGRID) [PMID 32296183]; ZPR1 (BIND) [PMID 15829968]; ZRANB1 (BioGRID) [PMID 35944360]; ZYX (BioGRID) [PMID 34079125].
TAB2 is in a complex with BCL10 (CORUM) [PMID 15125833]; BIRC3 (CORUM) [PMID 20005846]; CDC37 (CORUM) [PMID 14743216]; CHUK (CORUM) [PMID 20005846]; CS (CORUM) [PMID 14743216]; FKBP5 (CORUM) [PMID 14743216]; HSP90AA1 (CORUM) [PMID 14743216]; HSP90AB1 (CORUM) [PMID 14743216]; IKBKB (CORUM) [PMID 20005846]; IKBKG (CORUM) [PMID 20005846]; MALT1 (CORUM) [PMID 15125833]; MAP3K7 (CORUM) [PMID 11460167, 12242293, 12620219, 14743216, 17098202, 20005846]; RBCK1 (CORUM) [PMID 20005846]; RIPK1 (CORUM) [PMID 20005846]; RNF31 (CORUM) [PMID 20005846]; TAB1 (CORUM) [PMID 11460167, 12242293, 12620219, 14743216, 20005846]; TAB3 (CORUM) [PMID 14743216]; TNF (CORUM) [PMID 20005846]; TNFRSF1A (CORUM) [PMID 20005846]; TNIP1 (CORUM) [PMID 20005846]; TRADD (CORUM) [PMID 20005846]; TRAF2 (CORUM) [PMID 20005846]; TRAF6 (CORUM) [PMID 12620219, 15125833]; UBE2V1 (CORUM) [PMID 12620219, 15125833].